GW0742
Homo sapiens, DSigDB

Evidence: ChEMBL activity

Targets (4):
- PPARD (peroxisome proliferator activated receptor delta)
- HPGD (15-hydroxyprostaglandin dehydrogenase): Potency 10000.0 nM
- CYP3A4 (cytochrome P450 family 3 subfamily A member 4): Potency 7943.3 nM
- KAT2A (lysine acetyltransferase 2A): Potency 31622.8 nM
